# RICL(WBbt:0003941)

Organism: Caenorhabditis elegans
Source: WormEnrichr library Anatomic Associations WormBase 2018
Set type: genes associated with an anatomical structure

Genes (33):
cam-1, cat-1, che-7, crtc-1, cylc-2, dkf-2, dop-3, fax-1, flp-22, flp-7, hlh-2, inx-19, lin-11, madd-4, mbr-1, mgl-3, mod-1, ncr-1, nlp-57, nlp-7, ntc-1, ntr-1, rig-1, rig-6, ser-1,
ser-2, ser-6, tbh-1, tdc-1, top-1, unc-7, unc-9, wrk-1
